Compounds and their targets, DGIdb
Organism: Homo sapiens

PMID27774822-Compound-Figure6Example3: JAK3 (TTD)
Tricyclic compound 2: JAK3 (TTD)
Pyrrolo-pyrazine derivative 1: JAK3 (TTD)
Pyrrolo-pyridine derivative 3: JAK3 (TTD)
Imidazopyridazine derivative 2: JAK3 (TTD)
N-(cyanomethyl)-4-(2-(phenylamino)pyrimidin-4-yl)benzamide derivative 1: JAK3 (TTD)
PMID27774824-Compound-Figure2Example4: JAK3 (TTD)
Pyrazolopyridine derivative 7: JAK3 (TTD)
Benzimidazole derivative 5: JAK3 (TTD)
Isoxazole derivative 2: JAK3 (TTD)
PMID27774822-Compound-Figure1Example20: JAK3 (TTD)
PMID27774822-Compound-Figure8Example5: JAK3 (TTD)
PMID27774824-Compound-Figure12Example10: JAK3 (TTD); BTK (TTD)
Imidazopyridine derivative 4: JAK3 (TTD); BTK (TTD)
PMID27774824-Compound-Figure12Example1: JAK3 (TTD); BTK (TTD)
PMID27774824-Compound-Figure12Example61: JAK3 (TTD); BTK (TTD)
PMID27774824-Compound-Figure3Example7: JAK3 (TTD); ITK (TTD)
PMID27774822-Compound-Figure10Example1: JAK3 (TTD); PTK2B (TTD)
Pyrrolo-pyrazine derivative 3: JAK3 (TTD); SYK (TTD)
Pyrrolo-pyrazine derivative 4: JAK3 (TTD); SYK (TTD)
Pyrimidopyridazinone derivative 2: JAK3 (TTD); SYK (TTD)
Pyrrolo[2,3-d]pyrimidine derivative 8: JAK3 (TTD); TYK2 (TTD)
PMID27774824-Compound-Figure6Example12: JAK3 (TTD); TYK2 (TTD)
Aminooxazole carboxamide derivative 1: JAK3 (TTD); TYK2 (TTD)
N-methylmethanesulfonamide derivative 1: JAK3 (TTD); TYK2 (TTD)
Bis-aminopyrimidine derivative 4: JAK3 (TTD); TYK2 (TTD)
Pyrazolopyridine derivative 3: JAK3 (TTD); TYK2 (TTD)
Tricyclic heterocycle derivative 1: JAK3 (TTD); TYK2 (TTD)
Bis-aminopyrimidine derivative 2: JAK3 (TTD); TYK2 (TTD)
Pyrrolo[2,3-d]pyrimidine derivative 7: JAK3 (TTD); TYK2 (TTD)
Tricyclic compound 11: JAK3 (TTD); TYK2 (TTD)
PMID27774824-Compound-Figure3Example18: JAK3 (TTD); TYK2 (TTD)
Tricyclic heterocycle derivative 5: JAK3 (TTD); TYK2 (TTD)
Tricyclic pyrrolopyridine compound 1: JAK3 (TTD); TYK2 (TTD)
Pyrrolo[2,3-d]pyrimidine derivative 6: JAK3 (TTD); TYK2 (TTD)
PMID27774822-Compound-Figure11Example5: JAK3 (TTD); TYK2 (TTD)
Benzimidazole derivative 7: JAK3 (TTD); TYK2 (TTD)
Bis-aminopyrimidine derivative 1: JAK3 (TTD); TYK2 (TTD)
Bis-aminopyrimidine derivative 3: JAK3 (TTD); TYK2 (TTD)
PMID27774824-Compound-Figure9Example2down: JAK3 (TTD); TYK2 (TTD); ABL1 (TTD)
